Disease: congenital myopathy 14
Species: Saccharomyces cerevisiae S288C
Database: Alliance of Genome Resources disease annotations
Description: A congenital myopathy that is characterized by onset of severe muscle weakness apparent at birth and sometimes in utero and that has material basis in homozygous mutation in the MYL1 gene on chromosome 2q32. Affected infants have difficulty breathing independently and usually require mechanical ventilation for variable lengths of time.
Identifier: DOID:0081346
Synonyms: CMYO14; CMYP14; Congenital Myopathy with Fast-Twitch (Type ii) Fiber Atrophy; congenital myopathy with reduced type 2 muscle fibers; MYL1-RELATED CONDITION; MYOFTA
Parent terms: is a autosomal recessive disease; is a congenital myopathy; is a atrophic muscular disease
Evidence codes: IEA electronic annotation

Associated genes (1):
- MLC1 (Mlc1p): implicated via orthology, IEA based on MYL1 (Hsa)
